Gene set: hsa-miR-3150b-3p
Species: Homo sapiens
Database: Harmonizome dataset TargetScan Predicted Nonconserved microRNA Targets
Link: http://www.targetscan.org/cgi-bin/targetscan/vert_70/targetscan.cgi?mirg=hsa-miR-3150b-3p
Set type: microRNA
Association: target gene-microRNA associations predicted using nonconserved miRNA seed sequences
Measurement: association by computational motif search

Genes (635):
CALCOCO1, IGSF5, C1orf105, ATG16L2, OSMR, PDX1, STAM, TNFRSF14, LYPLA1, MAST4, ATP12A, RACGAP1, KLHL24, MTAP, SLC25A36, MAP7D3, RCL1, GPR65, TBR1, CARD18, GDPD2, SSRP1, CSRP3, ACSBG2, RYR3,
MOG, RHOA, CCDC127, CUX2, ALDH9A1, CD59, GRIPAP1, SLC24A2, ITPRID2, FUT8, IL36R, DSCC1, RRAS2, ZNF527, MS4A13, ATP2B1, CD109, PBK, KLRG1, PRKRA, PLA2G2F, DKK2, BTBD10, PLSCR1, TMEM222,
ABCG2, CCDC69, TCTN3, SLC25A13, ENDOU, INSC, CLSPN, GALNT17, P2RX4, SLC34A1, CFAP44, CHRNB3, SALL2, C19orf84, SLC7A2, GANAB, CSGALNACT1, CPNE1, ASB4, SLF2, SGK1, ASRGL1, SPATA12, WNT1, RIC3,
ZFYVE1, FKBP8, SOCS6, CD19, LINC02897, WNT5A, NUP62CL, TXNDC16, EXOC8, MMACHC, FPGT, CCR7, AGXT, RAB3B, FLT4, MRPL10, LTO1, PGRMC2, DDAH1, OPCML, AFG3L2, URGCP, KRI1, CSTPP1, METTL1,
NR2F6, RNASE4, PTCHD4, YBEY, PPP2R3A, ZNF672, SLC22A13, TRIL, NAV2, ZNF585A, LY6G6C, CD5, LINC02874, MECR, XPNPEP2, STEAP2, RASSF1, STXBP5L, CDH12, MTMR7, ZBTB44, VSTM4, BPIFA2, NRN1, VASN,
TRPA1, CSN1S1, ZXDB, HCP5, NUDT4, AK2, ENDOD1, TEX264, AP3D1, COL12A1, HOXD13, DRP2, TSC22D4, FGF21, COXFA4, TP53TG3B, FMNL3, DPYD, TCL1B, USP20, SIGLECL1, CCDC140, PPP1R18, TRIM36, IER2,
KCNIP1, GJA4, IL17C, KIF1C, SNX11, MMADHC, MYH15, PRPSAP2, FHIP2B, CCDC136, KRT10-AS1, TP53TG3, OXT, KRT77, NUDT18, IPCEF1, FNDC10, SLC25A37, DAB2, NFATC1, GJC2, SIGLEC14, ZNF623, TAGLN3, SSX2IP,
LEPROT, DCP2, IMP3, SPATA31D3, ARHGEF39, ANKRD33B, LY75-CD302, COPS3, TBX19, SIRPB2, ATP1A3, IFT80, GDF5, FAM110A, SPATA31D4, FAM135B, DCHS1, NSD2, CARD10, DDHD2, ODAD1, NEFL, RNF145, CD302, PIGT,
KRTAP10-2, TAOK2, WDR18, LIMK1, TRIM8, ZNF169, DISP2, PRDM15, TYW5, BAAT, MED18, HAUS5, ALPL, DPY19L4, EDF1, CXCR1, GAB3, KIAA1549L, BRF1, CIC, PRKAR2A, PAPPA2, NIPSNAP1, OTOR, STC2,
SNED1, DEDD2, PRY2, GLDC, ENPEP, RFX5, SLC35F1, FCER2, SYTL3, FXYD3, MS4A1, AGPS, SLC25A24, DNM3, PABIR1, LDB3, ATP6V0E2, CACNB4, FOXJ2, GEMIN4, PABIR2, CADPS, HDAC9, PSD2, STC1,
PRY, NAIF1, ZNF780A, SLC39A14, C1QBP, ANKRD17, AK9, TUBG1, ATP5IF1, MMP28, IFFO2, HLA-DQA1, SLC35A5, UGT3A1, TTC39C, LGI3, LRRK2, KRTAP10-9, FUT3, ARID5B, ARL6IP1, FLYWCH1, POFUT4, KRTAP5-11, GADL1,
NFYB, MASTL, CDK18, USP11, ELK1, TFRC, RXFP2, BASP1, FXYD5, ADAMTSL1, AMPD3, GFRA1, DNAAF3, RAB20, HLA-DQA2, ANXA2R, PABPC5, CIB1, PMPCB, LAT2, POLR2F, GLYATL2, USP38, UBE2L3, ACADSB,
TSPAN5, GPR146, KCNA4, DCAF8L1, TMEM50A, CSPG5, PAXBP1, BAK1, NTRK3, TGS1, CD2, TPRN, SIX1, PLEC, CST5, CKAP2L, ZNF407, AGPAT1, ANO7, BCL9, SAXO6, SALL4, LOC728392, CNGA3, EPB41L5,
KLHL4, MTMR11, DOCK8, HDGFL1, RAC2, PDE11A, RPA1, ZBTB37, BRD4, COL14A1, HAS1, PTPN13, PPP2R2A, NUDT12, TMEM14EP, LIFR, COX16, GULP1, IGFBP5, EPHA10, DYNLRB1, GPR173, JPH4, GPATCH1, CCDC93,
SUPT7L, COL6A1, SLC7A1, ATL2, SYNJ2BP-COX16, RSPO4, CEP63, COQ10A, DIDO1, KRT6B, KRT6A, TMEM26, C1orf56, IGF1R, EFS, ZNF615, RTP1, TRIM21, KRT6C, RUNX3, PTRH1, FBXO7, ELP6, DLX2, KIR2DL4,
ZNF850, RABL2A, HCCS, NPAP1, TNFRSF11B, UBXN7, GLYAT, ZNF436, BACE2, FKBP1A, ANKRD26, SMPD3, ROBO2, FTO, ST20-MTHFS, ERG28, DPH3, SYP, GRB7, PDHA1, GLB1L3, CCDC34, TMEM127, PRKAR1A, MGST3,
GPA33, CELSR2, DPM2, FBXO41, TMEM154, PBX1, PRP4K, UBE2Q1, DDB2, POLH, DNA2, MXI1, TRAPPC3, MTHFS, SLC38A4, TRIM48, CASQ1, RHOXF1, NRP2, RABL2B, MAPK13, PEBP1, C1QTNF3, FADS2, IFT43,
ERCC4, RERE, SEZ6L, TRANK1, CNTNAP5, RFC3, FANCA, PUDP, MYOM1, KIR3DL1, C8orf58, RIMKLA, SCML4, CD93, ABCA1, DUOX2, MCC, LHX6, ZNF202, GSTA2, MRPL30, CELSR1, PSG1, GRIA2, JMJD6,
ZBTB25, SNAP25, CASR, PPP1R3C, SEPTIN4, CHP1, KLF9, EXTL2, EIF4A1, KIR3DL2, PILRB, TIGIT, DOK3, UBAC2, RFX2, ERICH3, PTPN18, TMEM200B, SYT14, MAP1A, CACNA1G, TRPM5, GLT6D1, PATE2, POU4F1,
USB1, ZNF689, BTN1A1, IDE, PARVB, SSTR3, ZC3H12A, H2BC12, AIPL1, BCL2L15, WDR59, TTC3, PLP2, IPMK, MMP25, ACVRL1, NT5E, CD3G, SLCO1A2, TEF, SAMD8, CES5A, PTAFR, CTNND1, TRIM16L,
ZSCAN30, LVRN, LDLRAD1, PTBP2, NKX2-4, LYRM7, PDPR, ARHGEF38, GUF1, LYSMD3, TSPAN18, SIGLEC7, PLA2G3, INPP4A, MPL, MRPL35, GSTA4, RPA2, PRL, KHDRBS3, ZNF862, NMNAT2, GABARAPL1, SIRT5, LMNA,
KIFC3, TRIM16, DRC8, BET1, SERP2, DCAF11, ZBTB2, MAPK1, CD200R1L, RIBC1, CCL13, CELF2, ODF1, GSTM2, TDRKH, FAM120C, SAYSD1, TRIM10, DZANK1, NOLC1, GPX7, MYLK3, COQ5, RNF5, SLC16A9,
PHF7, DENND10, DNMBP, CACNG4, APCDD1, HS3ST1, ARHGAP45, LOC100507462, CLEC2L, STN1, PPT1, ODAPH, CASKIN2, KIF13B, KLK12, TULP4, CD4, FIBIN, ADAP2, TSC22D3, GNAI2, MSMB, THAP11, HLA-DMA, FBXO46,
PIK3R2, FOXA1, SUV39H1, ERBB4, CBLN3, IL38, AMACR, SPRR4, CNTROB, GORAB, PRKACB, GTPBP1, AIF1, KIF21B, SLC7A8, OSBP2, GFRAL, SLC4A8, GSDMC, PLPBP, SNTA1, MARCKSL1, LRRC20, LRP3, NMUR2,
SYTL4, TRIM58, NDRG2, PTPN6, TGM4, ANKRD27, EEIG1, PRDM9, UBE3B, KRT40, HSPBP1, RTL4, KIF14, EFNA5, IDH1, MTSS2, TMUB2, FAIM2, FLJ45513, CASKIN1, VMAC, ZNF621, SMG5, MID1IP1, PRSS58,
CLCN6, PBX2, AMER2, CCDC149, KRTAP4-6, POU4F2, HECW1, RASA4, CBX7, SEMA6C
